# decreased vacuolar ornithine level

Organism: Schizosaccharomyces pombe
Source: PomBase single-locus phenotype annotations

A cell phenotype observed in the vegetative growth phase of the life cycle in which the amount of L-ornithine measured in the vacuole is lower than normal.

Genes whose perturbation gives this phenotype (1):
- atg22 (vacuolar amino acid transmembrane transporter Atg22): atg22delta (deletion, Substance quantification) PMID:21307582

Identifier: FYPO:0001609
Synonyms: decreased level of ornithine in vacuole; decreased vacuolar L-ornithine level; decreased vacuolar ornithine level during vegetative growth; reduced level of ornithine in vacuole; reduced vacuolar ornithine level
Parent terms: is a decreased cellular ornithine level; is a decreased level of substance in vacuole
